Organism: Xenopus laevis
Source: Xenbase phenotype annotations

Genes whose perturbation gives this phenotype (2):
- tsc1.L (TSC complex subunit 1 L homeolog): morpholino injection PMID:24733901
- tsc1.S (TSC complex subunit 1 S homeolog): morpholino injection PMID:24733901

Phenotype: increased ribosomal protein S6 kinase activity
Increased ribosomal protein S6 kinase activity.
Identifier: XPO:0133398
